# normal rate of actomyosin contractile ring contraction

Organism: Schizosaccharomyces pombe
Source: PomBase single-locus phenotype annotations

A cellular process phenotype observed in the vegetative growth phase of the life cycle in which the rate, or speed, of actomyosin contractile ring contraction is normal (i.e. indistinguishable from wild type). Contractile ring contraction is the part of cytokinesis in which the actomyosin contractile ring constricts.

Genes whose perturbation gives this phenotype (13):
- adf1 (cofilin): adf1-M3 (amino_acid_mutation, Not assayed or wild type, microscopy) PMID:22024167; adf1-M2 (amino_acid_mutation, Not assayed or wild type, microscopy) PMID:22024167
- blt1 (ubiquitin domain-like protein Blt1): blt1delta (deletion, microscopy) PMID:24790095
- cdc8 (tropomyosin): cdc8-27 (amino_acid_mutation, Not assayed or wild type, microscopy) PMID:20110347
- cyk3 (cytokinesis protein Cyk3): cyk3delta (deletion, microscopy) PMID:22573890
- gef1 (RhoGEF for Cdc42 (Gef1)): gef1delta (deletion, microscopy) PMID:30709916
- mid2 (septin ring organizing protein): mid2delta (deletion, microscopy) PMID:12654901
- mto1 (gamma tubulin complex linker Mto1): mto1-427 (amino_acid_mutation, Not assayed or wild type, microscopy) PMID:36980258
- myo2 (myosin II heavy chain myo2): myo2-S1444D (amino_acid_mutation, Not assayed or wild type, microscopy) PMID:19570908; myo2-S1444A (amino_acid_mutation, Not assayed or wild type, microscopy) PMID:19570908
- myo51 (myosin type V): myo51delta (deletion, microscopy) PMID:16421926
- myo52 (myosin type V): myo52delta (deletion, microscopy) PMID:16421926
- pxl1 (paxillin-like protein Pxl1): pxl1-AxxA6 (amino_acid_mutation, Not assayed or wild type, microscopy) PMID:35108037
- rlc1 (myosin II regulatory light chain Rlc1): rlc1-N1delta (partial_amino_acid_deletion, Not assayed or wild type, microscopy) PMID:19570908; rlc1+ (wild_type, Overexpression, microscopy) PMID:20110347; rlc1-DD (amino_acid_mutation, Not assayed or wild type, microscopy) PMID:19570908
- scd1 (RhoGEF Scd1): scd1delta (deletion, microscopy) PMID:26941334

Identifier: FYPO:0004895
Synonyms: normal rate of actomyosin contractile ring constriction; normal rate of actomyosin contractile ring contraction during vegetative growth; normal rate of contractile ring contraction; normal rate of cytokinetic contractile ring contraction; normal rate of mitotic actomyosin contractile ring contraction; normal rate of mitotic contractile ring contraction
Parent terms: is a normal cellular process during vegetative growth
